Organism: Caenorhabditis elegans
Source: WormEnrichr library GO Biological Process AutoRIF
Set type: genes linked to the term through PubMed papers that mention both

Genes (21):
- akt-1 (Serine/threonine-protein kinase akt-1)
- daf-16 (Forkhead box protein O)
- dlk-1 (Mitogen-activated protein kinase kinase kinase dlk-1)
- dve-1 (Homeobox protein dve-1)
- egl-19 (Voltage-dependent L-type calcium channel subunit alpha)
- egl-30 (Guanine nucleotide-binding protein subunit alpha)
- F46C5.9 (WD_REPEATS_REGION domain-containing protein)
- faah-1 (Fatty acid amide hydrolase 1)
- goa-1 (Guanine nucleotide-binding protein G(o) subunit alpha)
- haf-1 (HAlF transporter (PGP related))
- hsp-6 (Heat shock protein hsp-6)
- kgb-1 (GLH-binding kinase 1)
- mek-1 (Dual specificity mitogen-activated protein kinase kinase mek-1)
- mlk-1 (Mitogen-activated protein kinase kinase kinase mlk-1)
- nduf-2.2 (Complex I-49kD)
- ogt-1 (UDP-N-acetylglucosamine--peptide N-acetylglucosaminyltransferase;protein O-GlcNAc transferase)
- rad-8 (Reticulon-4-interacting protein 1, mitochondrial)
- sax-1 (Serine/threonine-protein kinase sax-1)
- sgk-1 (Serine/threonine-protein kinase sgk-1)
- svh-2 (Tyrosine-protein kinase receptor svh-2)
- tir-1 (ADP-ribosyl cyclase/cyclic ADP-ribose hydrolase;NAD(+) hydrolase tir-1;Sterile alpha and TIR motif-containing protein 1)

Gene list: response to axon injury (GO:0048678)
